Organism: Danio rerio
Source: FishEnrichr library GO Biological Process GeneRIF Predicted zscore
Set type: genes predicted for the term from their co-expression with genes already linked to it

Genes (73):
ahi1, aspm, bbs1, bdh2, cdc14aa, cdh2, cep290, cep72, cfap53, chrna6, crb1, crb2a, daw1, dclk2a, dla, dmrt1, drc4, elovl4b, fabp7a, fezf2, foxj1a, foxo4, fscn2b, fus, gatd3l,
gbx2, gja10b, gjd2b, gnb5b, guca1ab.1, hmmr, hmx1, hs3st3l, inab, inhbb, irag2, irx4a, itgb8, jam3b, mlc1, ndrg1b, ndrg4, nme2a, nrl, nusap1, opn1lw1, opn1lw2, opn4.1, pax6a, pax6b,
pde6c, pdha1b, prnpa, rax, rbp3, rho, rhol, s1pr1, sema6d, six3b, six7, slc17a7a, slc2a10, slc6a9, stra6, sycp1, tfap2a, thrb, top2a, unc119a1, vax2, vsx1, vsx2

Gene list: eye photoreceptor cell differentiation (GO:0001754)
